Organism: Homo sapiens
Source: Gene Ontology annotations
Aspect: biological process
Evidence codes: IEA electronic annotation; ISS sequence or structural similarity

Genes annotated directly (2):
- IL27RA (interleukin 27 receptor subunit alpha): involved in, IEA
- SMAD7 (SMAD family member 7): involved in, ISS; IEA

Further genes annotated to more specific terms (13):
ASCL2, CD69, FOXP3, IL2, JAK3, LGALS1, LOXL3, RC3H1, RC3H2, STAT5A, TBX21, TNFSF18, ZC3H12A

GO term: negative regulation of T-helper 17 type immune response
Any process that stops, prevents or reduces the frequency, rate or extent of T-helper 17 type immune response.
Identifier: GO:2000317
Synonyms: negative regulation of Th17 immune response
Parent terms: is a negative regulation of adaptive immune response based on somatic recombination of immune receptors built from immunoglobulin superfamily domains; is a regulation of T-helper 17 type immune response
Regulates: negatively regulates T-helper 17 type immune response
Child terms with annotated genes: negative regulation of T-helper 17 cell differentiation (14)
